Relations of Homo sapiens WNK2 in curated interaction databases, through Pathway Commons

WNK2 interacts with AAK1 (IntAct/BioGRID) [PMID 32707033]; ABL1 (IntAct) [PMID 17474147]; ARHGAP24 (BioGRID) [PMID 36168627]; ATXN1 (IntAct/BioGRID/HPRD) [PMID 16713569]; BCAR1 (BioGRID) [PMID 33001583]; CLTA (BioGRID) [PMID 34079125]; DDX3X (IntAct) [PMID 22810585]; EEF1AKMT3 (BioGRID) [PMID 33961781]; ESS2 (BioGRID) [PMID 21988832]; FYN (IntAct) [PMID 17474147]; GNB2 (BioGRID) [PMID 37689310]; HNRNPL (BioGRID) [PMID 28611215]; KLHL2 (BioGRID) [PMID 23838290]; KLHL3 (BioGRID) [PMID 23387299, 23838290]; MTDH (BioGRID) [PMID 22199357]; OXSR1 (IntAct/BioGRID) [PMID 35044719, 35271311]; PKM (IntAct) [PMID 24606918]; PSMC3 (BioGRID) [PMID 26186194]; S100P (BioGRID) [PMID 33961781]; SGK1 (BioGRID) [PMID 20525693]; SLC43A3 (IntAct/BioGRID) [PMID 30021884]; SMC1A (IntAct/BioGRID) [PMID 30021884]; SPATA1 (IntAct/BioGRID) [PMID 28514442]; SPDL1 (BioGRID) [PMID 30258100]; TIPARP (BioGRID) [PMID 35439318].
WNK2 interacts with TOP3B (BioGRID) [PMID 35748872]; TRIM25 (BioGRID) [PMID 29117863]; TSC22D4 (IntAct/BioGRID) [PMID 26186194, 28514442, 33961781]; UBE2I (IntAct) [PMID 20936779]; VIRMA (BioGRID) [PMID 29507755]; WNK1 (IntAct/BioGRID) [PMID 20936779, 35271311]; WNK3 (IntAct/BioGRID) [PMID 32707033]; YWHAE (BioGRID) [PMID 35271311]; YWHAH (IntAct/BioGRID) [PMID 28514442, 33961781]; YWHAZ (BioGRID) [PMID 20936779, 35271311].